Organism: Homo sapiens
Source: TFLink, small- and large-scale evidence (part 4 of 4)

Targets, continued:
SET, CATSPERE, MLLT10, NFU1, KIF22, SLC67A2, DNTTIP2, KIAA0586, CDH17, AOX1, ALDH16A1, SIGLEC9, MAST4, MX2, ADTRP, SYT11, MGA, DNAAF8, LRRC71, ERMP1, ZNF316, LRRD1, PAIP2, PRAF2, SLC35D4,
TSTD1, RNF139, LNX1, MRPS28, NUP43, RNF135, SV2A, POLR3GL, CFAP53, GRM4, PFDN2, RAPGEF4, GTF2H2C, CTH, CD47, WWC1, JMJD8, EIF4ENIF1, DYRK1B, TLDC2, CRACR2B, ZNF362, P2RX5, AVPR1A, CALCOCO2,
DHRS7B, KCNT1, ALOX5, IL17C, BASP1, ZBTB39, IL34, UBL3, MLF1, FKBP4, IMMT, PIERCE1, ZDHHC20, PARD3B, DYNC2H1, ELOVL3, C22orf31, WASF2, NTNG1, PRTFDC1, LATS1, CD200R1L, PPP1R3B, RPL34, C1QC,
RTKN, IFNGR1, ABTB3, LTB, SMAP2, ANXA13, C5AR1, ACTN1, COG1, DUSP14, TIMD4, WDR35, BRMS1, GLUD1, CXorf58, CD86, LSM8, RAD51AP1, NUDT14, RAD23B, POLR2G, ERCC3, CFAP54, USP36, PTPN3,
LLGL2, CTNNA1, CHD2, ZNF280C, PPIL4, KIF17, PDGFB, RALGAPB, EOMES, ACP1, RPL28, RAPGEF5, S100A16, TOP3A, ARMH4, ALKBH5, SOFU1, ZNF557, BNIP2, SBNO1, LIF, SPNS2, CLSTN3, SLC39A14, RAB1A,
SLC9B2, DLEU7, TUFM, TRIQK, ICA1, MMRN2, DTNB, SLX4, TFEB, CENPS, EML1, STRAP, FAM81B, CRHR1, SLC5A1, LPXN, CAP1, RHBDD1, DYRK1A, TINAG, EBAG9, TYW2, F2RL3, THAP1, TNFRSF10B,
DBH, PON2, POU6F2, GDPD5, ARMC7, KPNA3, OLFML2B, RIPK3, HOXA11, IFITM2, ECHDC2, MATN1, MTF1, DEUP1, DDX19A, FAAP20, GABBR1, MTERF1, ZNF232, CAMK2A, PDCD7, ZFP57, RXYLT1, CNTNAP5, ZNF776,
ZBTB49, FAM161B, TRBV14, MYL5, MCM4, RASD2, AQR, CAPZA2, ATP7B, GDF1, MANEAL, DIP2C, FZD5, C22orf39, IHO1, NCBP2AS2, GATD3B, SLC16A13, SYNCRIP, PLSCR2, HEATR1, TRAV21, VWA2, EED, ZFYVE28,
LCP1, TMEM62, ATP13A1, POP1, CDC20, FAM53A, CD164, JARID2, PRRC2C, MDC1, GNB5, PGAP1, BFSP2, PTPRS, SNRPD3, SPTLC2, MED23, MRPS9, LGR6, TCERG1, CAPN8, NT5C1A, WASF1, SLC41A3, SCN9A,
GRAMD2A, CHI3L2, GIMAP8, RPL35, BATF3, WAS, PRKCE, CD55, KPTN, FMN2, PLCB1, TGFBR3L, MYOZ3, PEX3, ACBD4, TXNRD1, CSE1L, NDEL1, TRMT1L, RPL36, TAPT1, CCDC174, NHLRC3, IGHV3-64, CD38,
MRPL4, ARCN1, SELENOW, RHEBL1, PIK3R1, POLD3, COG8, BICD1, NDUFA11, FBXL16, C4orf46, AFF1, PRPSAP2, ZNF737, MTMR14, GBP5, ZNF500, ATG13, FBXL3, DNM2, TARS2, FLT3LG, EPPK1, RPS11, FSAF1,
THG1L, SIRT3, ELK3, SASH3, PRDX1, DSN1, CPNE6, FXN, FGF20, WRNIP1, CACNA1I, ZNF286B, EGLN3, UGGT2, MPV17L2, CHAT, SEPTIN11, SCFD1, PPM1K, MTCH1, CTSW, PKM, ACSL6, KANK4, CHST6,
ERC1, OGDH, PCSK7, TIPE1, CSMD3, RAP2C, PPM1H, MYSM1, TIMP3, SLC22A11, H2BC13, PEX26, MPP2, EXTL2, CIROZ, FDFT1, OR2I1, PRDM2, ECM1, RWDD2A, TMEM126B, BCL3, HYOU1, PIAS2, YPEL3,
MRPL1, PPP2R2A, IMPA1, BLMH, AIMP1, RPL36A-HNRNPH2, CTDSPL, CMTM2, RHOBTB1, VPS16, CFAP119, LRATD1, PARP14, CMTM8, KBTBD2, KCNS2, BCAS2, BRD3OS, ABCB4, PTGDR, ATPSCKMT, CCDC175, ZNF143, RNF6, TMEM120A,
TKT, SECISBP2L, UPP1, TYMS, FAM20B, SLAMF9, GPER1, ANKRD7, SETD6, HIPK3, SFTA3, OBP2B, SLC27A3, EVL, YWHAB, FAM9B, MFSD2A, CASP1, DDIT3, BYSL, CACNB1, WDFY4, RNASET2, ZNF492, EIF5,
EIF4E2, TTC19, SERINC1, PEX13, ZNF414, HDLBP, COX7B, POGLUT3, DOCK8, DDX60, PAPOLA, BRWD3, GLMN, FBXL15, LAGE3, UBE2J1, TMEM187, SERPINE2, ARAP2, UPP2, ZDHHC12, NAA35, PTP4A2, EAPP, EMB,
UBASH3B, ATP2A2, COPRS, IQGAP2, SSRP1, FOSL2, PLLP, UBR5, LPAR6, ARAP3, C5orf15, FCER2, WNT10B, NEMP1, CRY2, BCL9, RBM23, ATF6, BAIAP2L1, PPP2R3C, PLA2G4B, NTMT1, COX11, COX19, REX1BD,
TMCO2, TNFSF15, CCDC146, NTRK1, MAP3K9, GNG5, RPL39L, SNRPD1, MRPL35, DHX30, ELK4, TICAM2, FOXP2, MCC, CLN5, ZNF134, SPRED2, NAGA, TFDP2, LCLAT1, SLC38A5, CMPK2, CENATAC, RBBP4, ATG16L2,
PA2G4, NAA80, PRKRA, EMC8, SSTR3, IPMK, ATG7, ZNF714, ANTKMT, SPOP, SLIRP, GPR174, CDC42SE1, RPS19BP1, IGHMBP2, P4HB, WDR13, ZNF320, BTG3, TNNT3, MMP9, RANBP10, RAB18, MON2, NBEAL2,
C11orf86, IBA57, NYAP2, OR9G1, CABP1, SH2D1A, EPB41L1, STMN3, POP5, DMC1, TMEM160, API5, UBTD2, MPZL1, COQ2, HSF1, NUDCD1, PPP1CC, AIP, SLC4A8, HUS1, HNRNPH3, GTF2E2, COXFA4L3, WDR64,
GALK2, DAP, FOXD1, WDR1, MTSS1, RAP1GAP, TMPRSS15, PGBD5, EIF5A2, AZIN2, TPRG1, TCP10L, RASSF7, AHCYL1, TSR2, L3MBTL3, SUPT4H1, CA13, MYOM1, GVQW1, ARID1B, PRPH, DVL3, CARS2, ZNF804A,
C1R, SLC51A, NELL2, BLOC1S3, DDX3Y, ZMAT5, MAPKBP1, TRMT10C, DAG1, ARPP21, GRM2, EFCAB7, TMEM38B, RAD51D, CLCF1, RAB20, FANCE, ARHGAP21, CDH26, DDX10, ATF2, SIAE, PFKM, PIK3CA, CCDC66,
OS9, FANCC, NIPSNAP1, ZNF879, C1QL1, SGSM2, WDR53, PTCD1, ZNF223, ATP5MC2, GTF2A1, TCEANC, CENPH, NPHP3, TMCO4, SLC2A4, INTS11, RGS19, S1PR3, SENP1, STAT6, DDX39A, SLC16A12, VWA8, ACD,
PLEKHG2, TSPAN17, EPHB2, RABGAP1L, MAP2K1, PEMT, VAPB, NEMF, AEBP2, PIK3CB, TRIM52, PCMT1, FANK1, PXYLP1, TENT2, SYMPK, CKLF-CMTM1, ENGASE, NKAIN1, HSD17B4, CENPT, FAM32A, MRPL53, RMI2, GPT2,
C1orf159, ORAI2, SLC17A9, SEC23A, DCSTAMP, MFSD11, SPOCD1, TRBJ1-2, PURB, AK8, SYNJ2BP-COX16, ADD2, NFATC2, TXLNA, USP24, CNTD1, TRIM25, DPP3, FRMD4A, BNIP3L, CMTR2, CLEC16A, NAPRT, COQ3, TREML1,
RAC3, TFDP1, TSSK3, LYZ, DPAGT1, INPP5A, MAP4K4, MYBBP1A, C6orf120, AZI2, ZNF503, GPR153, TPD52, CCDC181, ARHGAP27, CFAP97D1, MYCBP2, ADAMTS2, KDM6A, CCDC110, CAPN5, TBC1D24, MRPL21, JAK2, RPS6KA5,
ZNF785, PPM1M, PLPP6, PBRM1, TRMT11, MTUS2, H2BC26, PIK3R2, GEMIN8, CCR7, RNF39, SH3BP5L, FKBP8, ANXA1, YME1L1, ZBTB14, C9orf85, EIF3B, CCDC116, UTP15, SOX1, ANKRD13C-DT, CT62, SUMO1, CDK12,
HMGCL, TECPR1, DYNC2LI1, CTNNAL1, SULT1A1, HOXC6, PHLDA1, AUTS2, RDH5, ANXA11, HLA-C, HMGA1, MAP3K11, SHLD1, TRAV8-3, DUSP11, CTNS, ACTR2, HLA-DRA, GPRIN2, PTER, ATF6B, RPSA, PRR36, CACNA1C,
TUSC2, GALM, FBLN5, PCGF6, RIPK2, FOXRED1, CD63, PEDS1, GMDS, RAP1GDS1, SOAT1, CRY1, RBM12B, REPIN1, ZNF343, SEC11A, CINP, RSPH1, SHISA5, SLC8B1, CIAO2A, ATP6V0E2, CDKL1, ZNF845, RNF152,
KCNH6, ZWINT, GBF1, KMT5C, SIAH1, LIMS2, DRAM2, KMO, HACL1, BAZ1A, ZNF280D, ABHD10, IRGM, GPATCH2, DNAJA1, IGF2BP1, HAPSTR1, RRN3, STEEP1, GMIP, PIAS3, RAB2B, SERAC1, NEK10, PARL,
GREB1, ROR1, ATP8B4, KLF2, ITM2A, SAMD11, PICK1, SPG11, MTFR2, ZNF652, MZF1, USP13, FUT3, REV3L, ZKSCAN1, KLHL23, CCDC177, MEGF9, IRF3, NADSYN1, GPAA1, TRIL, UBR4, SLC9A8, EEF2KMT,
MARCHF8, HOXA1, DIS3L, LCMT2, DPEP2, SLC25A22, CYB5R4, IFIH1, HMG20B, RING1, CARD11, IFI27L1, DDX46, PCDHGC4, CGB7, RAI1, NDUFS2, NKD1, TRDMT1, GRINA, TTLL4, IGHV3-30-5, PEAR1, TBC1D12, LRR1,
TMC7, SKAP2, UNC5C, ZFP82, RNF13, ATP5MC1, NDOR1, ZNF395, AP3B2, SND1, MAPK8IP1, CCNB1, FCRL2, TBC1D23, COMMD5, TRPM3, NFASC, CTBP2, TMA7, TMEM131, PRAM1, CHID1, ARL11, SAMD9L, SNX20,
SIVA1, SMIM8, NDUFC1, ONECUT3, NAPG, ATP5PO, SUMO2, ARHGAP19, SEC24A, SNCB, GPSM3, TOP6BL, KBTBD4, RECQL4, HOXC10, HADHA, RAD54L, KPNA2, LRIG3, ANKRD9, GLT6D1, TMC8, MZT1, TEX22, FAM182B,
MRPL16, CACTIN, LYST, CDH4, EIF1AY, EIF2AK1, PPCS, HDHD2, FXYD7, MPV17L, B3GAT3, CDC6, LIMK1, IL4, CASKIN1, SLC4A2, BTK, PPP1R42, SDHAF3, TRIM37, MCTS1, IFFO1, PACRG, SUZ12, STYX,
NR1H3, TRAF3IP2, AGAP3, LRTM2, PIGN, CRYBG3, TRBV5-7, KIAA1958, ADCY7, TSNAXIP1, LSG1, ASCC2, KIAA0408, CHEK2, UBAP1, ERAL1, DNAJB2, ZNF585A, TBCE, RNF121, PAPSS2, IL15, TMEM256-PLSCR3, WFDC10B, DYDC2,
LTA4H, ADH1C, IFT88, R3HCC1, CCDC28A-AS1, CXorf65, MTARC2, APLN, SPATA6L, OGFRL1, FAM120AOS, UPF3B, STEAP2, RGL2, KRR1, NCAPG2, HAUS2, FABP5, MECOM, CDK9, GATAD2B, SLC26A4, TRAPPC14, KCNQ5, RNASEL,
DSG2, OTUB1, GTF2F2, CCL1, HSBP1, CPAMD8, SLC25A16, TMSB15A, FGF21, MCPH1, DACT1, NYAP1, EIF4EBP3, RUFY1, FAM24B, ZNF142, COCH, TRAJ23, TM6SF1, SAE1, ZBTB3, ABHD14A-ACY1, SNRNP40, ATG4A, RNPS1,
RPL18A, GSDMB, PI4K2A, DIS3, MYL9, GOLGA8A, CHMP2B, CD79A, HMGN4, IQSEC3, SMARCD1, MRPL49, ST3GAL6, PPP2R2D, CARS1, UBLCP1, QRICH1, ZNF846, HSPG2, CC2D2B, ZNF606, FNDC7, ZC3H7A, DCUN1D3, PSD,
INPPL1, SEZ6L2, FAM47E, RBM18, PRR34, BIK, KCNMB1, INAFM1, NKAPD1, LRRC34, DUSP28, STK25, DDN, AKNAD1, CNNM2, TRBV6-1, PIGU, UBXN11, ZFP1, PSMB3, SSBP4, TLCD5, ISG20, ATP6AP1, IFT27,
SERPINB1, WSB2, HYAL3, ASPSCR1, ZNF14, GABRB3, ZBED8L, TPCN2, MTERF4, PAX2, RMDN3, ZMYM5, RNMT, STAC, NKAIN4, ERICH6B, NRCAM, MAEL, GIGYF1, NUP54, HORMAD2, STEAP1B, HSPA6, LCE2A, DDX56,
EEF1A1, RPS14, IFIT5, SEMA4G, TRIM58, EXOSC7, GSTM1, RAB5IF, ZNF217, METAP1, LGI1, ZFP37, PCYOX1, FBXL19, SYT7, CHRM1, COMTD1, TSPAN19, NGEF, LRMDA, TMEM182, POU5F1, UQCRC2, NDRG3, FGFRL1,
TM4SF1, TOMM40, ODF2, KIF18B, IGKV3-11, NOP9, HOXA7, CDK13, NMB, ALG10B, SLC22A13, GREP1, UPF2, PIP4P1, TUBB, PLEKHA8, MGAT2, ZNF333, BLCAP, BACH1, ZFP90, DNAJC1, CTDP1, TIMM21, NHP2,
FKTN, CLK2, MGAT5B, DENND4A, TRIM23, PODNL1, RNASE3, CRACR2A, RBM22, SRFBP1, YY1AP1, KLHL24, EIF4B, MEX3A, TLE4, CRABP1, TRAV17, TSEN34, TAL1, KNSTRN, ACSBG1, AFF3, LHB, PNO1, MAPRE2,
SECTM1, DENND1B, DNA2, IL1R2, TFPT, CCNF, NHLRC1, PAAT, EFCAB5, EGR3, ZNF345, SULT1B1, CYFIP2, CNNM4, CUL3, C19orf48P, CYP26A1, RNASE2, TRAPPC8, RBCK1, SREBF2, ZNF71, EWSR1, TMEM205, CCT6B,
CDK1, TTLL6, PACSIN2, SLITRK5, AIMP2, PDSS1, CDC26, TNK1, YBEY, SHH, LNX2, RBBP6, POM121C, FBRSL1, PYGO2, UNKL, USP20, NHEJ1, SLC12A5, N4BP3, TEAD4, TMEM263, HOMER2, IL3RA, ATG4B,
SP1, CAPRIN1, NDUFA12, RNF186, NCR3LG1, SUMF1, LRP10, FSD2, VPS26A, MPP3, ADAMTS15, TRAJ41, RNF115, FAXC, ITK, LUC7L, APC, MGAT4A, EMSY, SNAP25, VAC14, VDR, SBNO2, CST7, ANP32B,
KLF5, MAL, KLF4, CEP164, GLOD4, MRPL19, ASPNAT, BRI3, SMCO4, ARC, FEN1, COL4A4, ZFR, ADGRG7, CTU2, RUNX1, MRPL51, DCAF1, LMF1, TMEM204, CDK4, USP28, CD27, ZNF174, DDHD1,
SCP2, OTUD3, MRPL32, AASS, CSTF2T, TCTN3, KRTAP2-4, PER3, STAR, TIMM10, PRKAR2B, PAK1, FAAP100, LARGE1, INTS12, THAP12, QSER1, PROSER3, ECD, CHD8, PGA5, EIF3K, METTL25, CCDC83, STXBP2,
PARM1, GUCY2D, PSENEN, ULK3, HYI, TACR2, TRAJ3, SH3BP4, FHIP1B, KCTD1, CFAP97, FAM156A, ARL6IP1, GNAI1, OGFR, RAB4A, ATAD3C, TRAJ49, KLHDC9, MTPAP, ZNF564, TXNDC16, ARHGAP26, BRINP2, CCRL2,
NAB2, EXD2, RPUSD2, MLKL, SRP54, PIWIL4, CPNE7, ABCC5, CDK15, NBPF15, RANGRF, AGXT, TFB2M, ETNPPL, MMP15, HLA-DPA1, SLC4A11, CHIC1, SP4, ORC6, KCTD12, CAMK4, APBB3, UBE2G2, POLL,
DNAAF11, P3H3, KDSR, ANAPC10, NSUN3, ABL2, GAMT, CFAP97D2, MRPS27, ABHD16A, CSTPP1, FRRS1, DOLK, RARS2, B3GNT5, DUSP19, AGO3, NPAS2, ZNF768, SAV1, IDUA, PLIN3, LRRC27, TTLL7, TUSC3,
ZNF697, CPQ, C1orf53, MARCHF7, ACTA2, SLC35E2B, PPAN, CFAP61, TRAPPC2B, SREBF1, EGR2, HPSE, PPP6R1, SPINDOC, DNAAF4, LLGL1, MRPL18, ELMOD2, ZPBP2, COL16A1, KLF16, PLEKHH1, ZNF383, OTUD5, CTBS,
SAMD8, SNRPG, DEPP1, NRM, TTC33, NOL9, NOSIP, PARG, PTGIR, ST8SIA4, RMND5B, ARHGEF7, WDR48, GASK1A, KLHL35, SLC37A1, DYNLRB1, NR4A1, VPS45, ATAD3B, TRGV8, PTPRE, IGF2R, CRTC2, CABIN1,
FKBP15, MRO, SPTY2D1, UQCRC1, RC3H2, ZNF84, EIF2AK2, CTPS1, PHLDB1, TASOR2, NEU3, MARCHF1, ITGA3, TULP3, RYBP, KCNH1, SAP30L, DERPC, SLAMF6, ARHGDIA, SRSF9, TERF2IP, MOCS1, FADD, NDUFAF2,
GPATCH3, TRAV8-6, NKG7, VAT1, ZNF227, ZNF18, HTRA2, PPP1R15B, TTI1, TMEM82, TMEM219, SMAP1, PAFAH1B1, CHRNB4, GM2A, KIF20A, PSMB1, CUL7, ZNF140, TGFA, ENOPH1, E2F1, ALS2, JAK3, HK1,
RCOR1, DYNLT1, RRM1, HERPUD2, HECTD1, CIMAP3, CHKA, SMCR8, LINC02914, ZNF425, ANKS6, FEM1A, MED4, GLI3, USP43, BCL7C, TMEM106C, HSPE1-MOB4, DEPDC1B, HSPA1A, TTC23, SELENBP1, ZNF613, YIPF5, NPEPPS,
NT5C3B, DPM3, ARRDC2, PLPPR5, TYK2, ZNF92, WDR82, SH3BGRL, NFAM1, ZNF627, SS18L2, ALDH1A3, LIPM, ATP8B3, TRAJ6, GPR19, LSM12, HNRNPL, IFT52, IL10RB, RPL22, ATXN1, DPYS, SIMC1, ST7,
TRBV10-2, HOXB4, HSP90B1, PPP1R14C, GAD1, ZNF530, RB1, EXOSC1, DPH5, CAMK2N1, MIS18BP1, BMP8A, PAOX, TRPM2, ELANE, BMP8B, RPP40, ANAPC11, STS, SGO1, SVIP, CACYBP, CH25H, LRP5L, PGAM1,
XRCC4, IFNAR1, FAM120A, ENPP3, SUGP2, TRIM39, F2RL1, CASP9, DNAJC10, FAM171A1, CACNA1G, DCAF12, SLC17A3, MT1X, DNLZ, BBC3, IGHV1-3, C8G, ZCWPW1, ATP5PF, KCTD18, KASH5, NSG1, CCDC71, ZSWIM8,
SLA, TDP2, ADGRL2, TRAJ47, SERINC5, NUP62, LYVE1, DZIP3, CNTFR, MED20, TXNL4A, RAB13, NFAT5, RIMKLB, MYH9, SUSD3, C3orf86P, MED13L, ADPRM, PPP3R1, TRIM17, ETV3, PRIM2, CACNG2, COL25A1,
CADM1, DCP2, TIMM8B, CACNB4, TRAJ35, SNX32, LYPD5, IER2, EFHC2, BTBD9, PRICKLE4, XPA, SERINC3, NATD1, LCN10, MZT2A, RCSD1, RFX2, MANEA, CHORDC1, FAM110C, MYH14, SZRD1, TAF1, PCDHGB2,
KCNK12, CPED1, CLEC19A, CEP95, CYB5R3, TEAD2, CREBZF, ARMCX1, IGHV3-13, ENTREP1, PLAAT3, ZNF28, AKIP1, CCL4L1, ZNF878, MPDU1, ENPP4, NSFL1C, RPL4, DENND1A, ADAM29, TRAJ46, CD1E, C1orf105, ZNF626,
RELA, RABL2A, ZNF365, TASL, CIMIP2C, RNF144A, ARB2A, PPP2R5A, ZNF10, CCDC25, CNRIP1, HSDL2, RPRD1B, ASPH, FAM163B, CDK17, HCFC2, ANKRD54, MROH1, NDUFA5, PTX4, ATP2C1, GDPGP1, MUC5B, DDX28,
TSFM, RAB8B, FAM81A, PLGRKT, POLDIP3, TIAM1, EPS8L2, MPP1, AREL1, S100A8, CLDND2, N4BP1, TRAPPC6A, REC8, CREB3L3, SRRD, KDM3A, GSTK1, GAGE5, FGGY, ERLIN1, TMEM248, CTSV, SEMA4C, PMFBP1,
TBCA, MCM2, EME1, LYL1, GOLT1A, ICA1L, MACC1, SMG6, CLUL1, INTS8, HES7, DIRAS2, ERCC5, HIVEP1, SPEF1, IGHV1-2, S100A5, ESYT1, CFAP73, TRAPPC10, UBE2K, ZNF875, SIGLEC12, TRPV5, CRYZ,
RSU1, TIPIN, LCA5L, GGH, KLHL4, MAPKAPK5, MUC20, MFNG, CSK, C2CD2, FASTKD2, SPINK2, USP50, ATP9B, IQUB, TSSC4, MAP3K5, PRPS2, ZNF442, VWDE, TRIM33, SLFN12, EXOC6, ANKRD46, TBC1D7,
ST6GALNAC4, PRR9, REEP6, SLC25A4, QTRT2, GBA2, TGFB1I1, RHOF, LRP5, PDE1A, RUVBL2, SCAMP1, CAST, MSL2, PRPF19, KCTD21, SEM1, DHX16, ACOT13, HNRNPUL2-BSCL2, GON4L, ZSWIM5, ROMO1, UBXN6, PRELID1,
RPS27L, POLR2F, TRIM69, EBNA1BP2, SPAG8, PTEN, MRTO4, GCAT, RPL23, NUDT4B, CLSTN1, PARP4, TAP2, TIPARP, RPL31, PRND, ZNF69, FBXW9, MYCBP, C20orf141, IFI16, FASN, HS1BP3, UBC, BRS3,
GABRP, PLPP1, TWSG1, AMDHD1, CLEC2D, ARGLU1, TNFRSF14, POGK, SNAP23, MON1B, GUCY1A2, CTIF, SMIM10L1, EXOC3L2, MCOLN2, DPP7, TXNDC17, IRF2BPL, NOP10, ZNF792, ANKS1B, AFTPH, TPRA1, PRMT3, DLGAP2,
HNRNPA1, CEBPE, LSM1, IFT172, DCLK3, PPP1R9A, IKZF5, ST3GAL5, AK4, CCR10, TEC, SENP3, FOXA1, CALHM1, MT-CO1, ARFGAP1, SPCS3, CKLF, MYO1F, TBXT, MECP2, ATP11B, VPS37B, PARN, KLC2,
WDR11, SRPK1, MFN2, SDHC, MMACHC, AKAP13, CD24, CDCA3, PSMD1, VIM, BLTP1, CCDC89, MORC4, COMMD9, ABI3, PLPP5, CLEC4A, SPATA12, N4BP2, TRAPPC9, PIK3IP1, TRIM22, FASTKD1, RAD50, ZNF560,
DOCK10, TAFA3, PPP1R7, TCEAL9, LETM2, DNAH7, EXOC3, SPMIP4, EZR, LARP7, ZNF821, CYP2R1, IGHV2-26, FBLN1, BCAS3, RTEL1, XK, IRF7, PTMS, PPIG, HIGD1A, SVBP, EIF6, PMF1, NEK8,
PCDH7, SPOPL, USP11, APRT, H2AC14, TRMT6, ISG15, BRSK2, ITSN2, LBX2, BNIP3, GNB1L, PCBP3, PTPRU, UBE2F-SCLY, NLGN4X, VKORC1L1, CD163L1, ENC1, FDX1, ZMYM1, ZNF337, KLF15, PAIP1, IRS2,
AOAH, HHIPL2, TEX14, RPL38, POMK, PYROXD2, RGS12, MAP6D1, HSD11B1, LARP4B, ZNF592, KANK2, SPIRE1, RARB, PSMD14, DNAJB14, NEK5, KCTD19, SAP18, ANKRD30BL, TCF7L1, ANO9, LEF1, OCSTAMP, EIF4E1B,
SEC11C, YBX2, ZFYVE19, CHFR, COG2, SKIC3, RYR1, SOX2, POP7, MTRFR, DTWD1, ACTR6, CMTM7, IPPK, EVI5, SLC45A3, DECR1, SCAMP5, ARL6IP5, CARNS1, HFE, TRHR, NRIP1, GPRIN1, RAD52,
CCM2, BLOC1S6, VARS2, ANKRD11, MPLKIP, DOCK5, COPS7B, PDXDC1, TYROBP, CHD6, POLRMT, DUSP1, PCOLCE, JMY, MT-ATP8, RNF44, ABCC3, ZC3H10, NDFIP1, NDUFS1, NRDC, TPRG1L, PRMT7, MGAT3, ZBTB26,
ATAD2B, EDDM13, PSMD12, BRAF, GRN, C6orf52, ITGAV, ZNF669, NFRKB, VAPA, RHOT1, SFT2D2, RPGRIP1L, NOC4L, HMX2, PCDH19, TRAM1L1, CHAF1B, ZNF34, LMO1, WRN, MICAL3, NEK6, RUBCNL, PTPRH,
GATA3, GLYR1, ST3GAL3, F13A1, CRLF2, ACVR2A, SPTBN5, SHARPIN, TIPE2, SMC5, F12, ANKRD36B, UBL7, ROM1, RHOBTB2, GORASP2, RAB11FIP1, ID1, FMNL1, DEPDC4, EDEM3, AKAP7, TXN2, STRBP, RABGGTB,
RILP, YRDC, ZNF800, PLB1, DMTF1, WDR74, PLEKHJ1, DUSP2, PPP2R5E, YIPF1, VPS13B, C12orf76, HYCC2, EFCAB10, PRR14L, ZDHHC6, TGFBRAP1, RTP5, S100A10, ACY1, CPXM1, MRPL9, BTF3L4, MICOS10-NBL1, MC4R,
NCBP1, ST18, DPEP1, RPS2, MAP7D3, PPP1R2, ACOXL, RNF103, RHOT2, SLC6A20, TNIP3, BOP1, ZFYVE9, PLK4, FAM124A, HEXD, NEU4, PSEN2, PSMA8, RNASE4, ENAH, COX4I1, DRC12, ING1, HAUS3,
CIAPIN1, SCFD2, STRADB, DENND10, LIPT1, PTGER1, MMP11, DAO, AGO1, SOX9, GLRX5, TANGO6, SIRT6, TCEANC2, MARCHF3, PLOD3, VPS37C, FAR2, SLC66A3, C18orf32, GPR84, DOCK9, DSTYK, AMDHD2, ZP1,
MLLT6, LY9, RCL1, PARS2, NDRG1, DEAF1, SHISA3, FBXL17, SMG9, NSUN4, ORMDL1, DTX3L, CRIM1, CYP2C8, ARFGAP3, PHF10, INKA2, ANKRD31, UBQLN1, RPL6, ADGRB3, CPA6, TDRD12, CCDC22, INCENP,
FAM43A, SHBG, RPS24, TP63, BEST1, AP4M1, SEC62, ZNF165, EIPR1, S100A7A, SNX27, PCMTD2, TUBA4B, ZNF221, GABRR1, TRAM2, CMC4, ODC1, HABP2, ZDHHC16, CX3CR1, CCDC18, RBM27, UBE2D1, RORC,
NUCB1, SPEN, SPSB3, MEIS2, CSF1, CCDC34, TCFL5, ACAD8, POLR1D, ALDH3B2, NEFH, SHISA9, PELO, ABCG4, FFAR4, HSD17B10, PREX1, CDAN1, GABARAP, SCML4, C6orf62, SNAI3, PID1, SATB2, GOLIM4,
PAXIP1, RDH14, NCALD, EML4, MIEN1, SLC25A24, UPF3A, DRAM1, KIFAP3, DGLUCY, CUEDC1, ACBD5, TMED5, CXCR3, AMOTL1, HSPA8, CCNE2, CA12, RAB31, REEP3, NDUFC2-KCTD14, ULK2, LCORL, FRAT2, FOXA3,
ACAT1, PCDH10, CUL9, SFRP5, ZBTB6, PRPF38B, CDK5R2, COL9A2, STARD10, TAOK2, QPCT, TBL3, MAP2K4, INPP1, KIF1C, PANX1, SSX2IP, DPH2, RAB34, CCDC87, GCN1, THAP7, IQCE, SYCP2L, SPEF2,
HROB, ALKBH8, PSMD8, RNF7, MCAM, ADNP, FAM171A2, PIP4P2, COMMD4, LMO7, GADD45GIP1, TRDV1, PCYT1B, PPP1R1C, DCLRE1A, ZNF408, SHC3, RICTOR, C16orf95, POFUT1, RPL3, VCF1, SMG7, HEATR3, EIF4G1,
POLE, ADD3, FZD9, ATG2A, ATP6V0A2, PRMT5, CTSF, KLRC3, ANAPC4, SNX29, SV2B, ACP5, YTHDF1, PRKAA2, NEIL1, CAGE1, AGFG1, SUPT6H, CEP63, NENF, TMOD3, MAML2, LST1, USP47, INMT,
BNIP5, IDE, UBE3C, GNB3, ESCO2, KLHDC10, SYN3, NSMCE2, PRSS51, SEC61B, MRPL45, SLC12A4, PGK1, TTLL3, SUCLA2, CELF2, MTMR11, FAAH2, RPS6KA4, TJAP1, DIO1, LEMD3, TMEM140, ERP27, ZSCAN20,
ACTR1B, GJB2, FAM133A, GPR137C, ZNF440, HERC5, NPTXR, MT-ATP6, GSDME, NXNL2, GPCPD1, MIA3, ERICH6, RAD18, CHIT1, CORO1B, MSRB2, TTC9, H1-0, NETO2, NSDHL, LOC730098, LAMB2, C5orf63, TEX2,
RPL27A, SMIM19, EFCAB13, MBTPS2, ENOX1, TRIP12, C2CD4C, TRAJ18, BMP4, WTAP, ZC3H15, PON1, TRIM59, TMSB10, ORC2, NUP35, THTPA, ITM2B, PLD2, MFHAS1, GARRE1, ISCA2, PYGL, NHERF2, CSTF2,
POLM, SYT17, SLC25A10, CISD3, ITGA5, PIBF1, TSC22D1, KLHDC1, RPS4Y1, MS4A7, IQANK1, IL6ST, TSSK6, HARS1, AMOT, PIGY, ADAM9, TRBV9, NUDT19, POR, BRIX1, STAT2, GCSAM, ARSI, ATP6V1D,
OCEL1, TRAJ59, SNRNP70, PCNA, ZNF770, RASD1, RAF1, GCHFR, RARG, CXCL2, MT-CO3, CDH15, CES2, RASL11B, MMP24OS, AP2M1, TJP1, CFP, ANKRD55, PANO1, NOC3L, C1GALT1C1, ZNF213, SBSPON, ZNF394,
SLC2A14, TUB, BCL7B, FAM222A, MFSD2B, SERPINB6, GKAP1, METTL5, TMEM161B, NEK4, TMC1, TRAJ7, ZMYND15, TRIM61, ACOT11, STAU1, NLGN2, PGAP3, COMMD10, RANBP17, CUTA, RLIM, GPR37, RCE1, CRCP,
COQ7, MRPL30, RRS1, AMN, PSORS1C1, TPGS2, MEX3B, PLEKHA3, ASCC1, SHQ1, NEDD8, CRBN, YTHDC1, KCNJ5-AS1, GTF3C3, PAFAH1B3, ODR4, PRSS27, SAMD15, RELB, LIG3, LMBRD2, CIRBP, DDX21, LSAMP,
VKORC1, APOL2, TDRD7, SLC24A2, CDKN2AIP, RPS19, PPP1R3A, ALYREF, TMED2, SLC25A11, SYT6, GNL2, PAXBP1, PYCR1, KBTBD7, LPAR5, SCNM1, ZNF45, CHCHD4, SRP72, PPP4R3B, NME4, SERF2, MINK1, SNIP1,
SLC19A1, LIFR, RIPOR3, HOXC5, LRSAM1, SP3, S100P, CLTCL1, ATL2, ZSCAN26, IFI44, CAPSL, PLCXD1, GPR157, UQCRH, NRP1, SLC35B4, FSD1, TOB2, AVPI1, ANXA4, PPIE, TNFSF18, MRAS, SOCS2,
NTAQ1, NADK2, PIK3CD, KRT10-AS1, IREB2, SMAD3, CEP295NL, DNAJB6, S1PR1, ZCCHC10, INO80, PRKCA, PEX5, TCOF1, NAA38, ZBED11, PIAS4, GRK4, POLR3H, ZNF385A, C1QB, ENTPD8, CCDC159, PRR3, SNORC,
ACTR1A, ZC3H14, ASS1, TMSB4X, SERPINF1, CEBPZ, SHCBP1, SF3A2, NELFB, SNX1, IQCK, AKR7A2, ITIH4, PFN1, ZFP41, DCUN1D1, RNPEPL1, NAE1, DPH7, SNAPC3, MAPKAP1, KDM1B, MRFAP1L1, ZNF484, RBM33,
VPS33A, ASB13, PCGF1, EDA2R, DECR2, GFPT1, SYNGR2, NOC2L, ITPKC, SVOP, NEK1, TBK1, MAP2K2, OAZ2, EIF2B2, IGLV9-49, CELSR3, GEMIN2, ABI2, POMT2, FRS2, ETV4, SS18, ARID3A, ZNF234,
ZNF154, FHL1, SMURF1, CDYL, HOXB8, ICAM2, PSTPIP1, CREB5, OAS2, CCT5, CSGALNACT1, C1orf174, TLR1, PPP1R3F, TSHR, LRRC57, OAS1, KLRG2, ZNF536, ARHGEF37, CCDC140, PSRC1, S1PR4, PLAAT5, LMTK1,
FBH1, WDCP, RELT, DNAH12, ISL2, SGSH, RAVER2, COL14A1, RASSF2, KIFC1, TMPRSS13, TMEM184A, CD2, ARHGEF9, NDUFV2, PATZ1, SDCBP2, EMC9, SASH1, WFDC1, CNOT4, GET1, NUP93, TLE7, EOGT,
C11orf96, CNOT9, STX16, WNK2, ZNF512, HCAR1, NDUFAF4, FAAH, LILRA1, SLC10A3, TGFBR3, PARP11, DNAJC3, RAD54B, STX11, WDR18, UVSSA, TBC1D25, CFD, GZF1, FAM135B, NDRG4, FAM110A, TRIM54, ZNF667,
BECN1, DIAPH1, CHRNA3, PLPP7, PHF3, MAK16, NLK, HOMEZ, CIRSR, TNRC6C, GFRA1, SCNN1A, IL5RA, QTRT1, KCNJ10, ZNF598, ZNF717, CIPC, L1TD1, MTFR1L, CD1C, FRYL, PFDN1, RPF1, PEX16,
PLXNB2, KIF14, VWA5B2, SYT10, PRMT9, BCL11A, TRIM6-TRIM34, PBK, RGCC, SRCAP, SEC61A1, ENTPD7, IGHJ2, NHLRC4, IL1RN, RNF34, SLC6A9, TMEM184B, GRIPAP1, ARSA, COMMD3, DTD2, NKAPL, NFKBID, SP7,
VPS8, GATC, HAUS5, MYEOV, CBY1, IGFALS, CD226, TBC1D9, SPRYD7, TNFAIP1, SRCIN1, RPGRIP1, GIMAP5, IGBP1, TRAM1, CEPT1, ENHO, DXO, AVPR2, ZNF101, CALCRL, DDIT4, PRR25, GANC, ZNF576,
BORCS6, MPC2, MAPK12, SNRNP35, DQX1, UBTF, WASHC2A, NR2F2, ANO3, YIPF4, CREB3L2, NFKB1, CISD1, MAFA, RND1, TINF2, KCNAB1, C19orf12, KRTAP12-3, PIGP, RFK, TOR1A, FAM185A, ENG, E2F8,
ATP10A, RB1CC1, MFSD12, LRRC9, VAV1, DYRK2, SEMA4B, MTR, IL21R, GCC1, CHCHD1, KMT5B, GIT2, EFNB1, VMP1, ART1, EDARADD, ITGAL, SMPD2, DHRS4L2, GLA, ATP5F1B, GIT1, TADA3, DNAI7,
RNF130, PET100, NCOA1, NKX6-3, CHST2, AP5B1, OTX1, ANKRD37, TTYH2, PNP, EPX, ARHGEF10, ARL15, PPP1R16A, ABLIM2, ASAP2, ANGEL2, SELENOI, DCTN4, PHACTR3, OAZ3, DHX29, NUMA1, LGALS2, HRH2,
HPCAL4, SIGLEC10, DUS3L, MRPL46, RNF24, CCM2L, WDR4, PPFIA4, CORO7-PAM16, MCM3, PSMD7, RTN1, KBTBD6, ITIH5, TMSB15B, MAN2B2, MYOCOS, PATL2, BCL2A1, RIN3, HOXD8, CYP1A1, HGSNAT, ARHGEF11, CDCA5,
SLC30A5, ASB1, CHRD, MMRN1, DNAJB11, COASY, SAMD13, WDPCP, ZNF496, TRPM1, CLCN3, ZNF235, IGLC1, NAA30, DNAJC11, MYPOP, HELLS, CD320, STOM, HELZ, FAM111B, MCRIP1, ABITRAM, FBXO41, GPAM,
ASCL4, AGO2, GSTP1, STRN4, FAXDC2, ITGA9, OSBPL3, LIX1L, GRK6, STEAP4, GFI1, TAF1C, ICAM4, CNOT6, SLC9A3, GBP3, BCAT2, JHY, PIGB, CFAP36, ADARB2, INO80E, SLC39A6, PACS2, PCBP1,
ALKBH4, SNW1, BACH2, COG3, DYNLT4, RFNG, VTN, TMED9, PRAME, SLC25A35, ECH1, ACSS3, SEC63, FKRP, SPNS3, ANKRD13C, MS4A14, ALDH3B1, TESPA1, ZBTB7B, TOP2A, ZNF625, ATOSB, GLB1, PHKG2,
ZNF711, RPUSD4, MED1, PRRT1, NAA15, WIPF1, ADARB1, ZNF609, ZNF283, G0S2, TNFRSF10C, TRAV20, GPR137B, KDM2A, WNT1, CSNK2A1, TIMM50, CTNND1, ZFAND1, SLC25A30, PRRG2, CHD1L, LRRCC1, TSEN2, RIBC1,
SCG3, PMAIP1, EMC1, KIF15, TRIP13, NUDCD3, COPS5, NUDT7, KCTD7, OXCT1, ZNF132, GRK3, RMDN1, PDLIM3, ZNF7, FGF7, RNF123, FBXO24, PACSIN3, TMEM97, PIN4, BRD4, CDC23, USP1, HLA-DMB,
SF3A1, TRBV5-1, PIR, KCNA2, RRP8, PPP1R3D, ZBTB2, SEMA4F, TMEM210, SCN8A, DENND6B, CFAP96, PHYHIP, CCDC102B, ATAD3A, PYHIN1, DLG4, RABGEF1, COX18, GPR155, NAGPA, UTP3, GTF2E1, FBXL12, LARP6,
TAF6, MYLK, PIK3C2B, MAFK, EPGN, DRICH1, SLC2A1, ARMC8, MMADHC, CD53, FLOT1, SDSL, UBE2V1, XRCC2, IGHJ1, EFNA5, DTX4, PREP, BTRC, SH3GL3, MAMSTR, B4GALT4, PIK3AP1, NSD2, SEZ6L,
GRHL3, TFAP4, ESRP2, NADK, POLD4, MACROH2A1, RADIL, GAREM2, SLC33A1, SPICE1, STARD3NL, EVA1B, WDR59, SBK1, ZNF780A, UBE3B, KATNAL2, TC2N, CCDC88A, FMNL3, THAP9, NCR2, CFAP46, MRPS24, PRDM11,
TMEM25, IDH3B, AMIGO1, ZNF141, FCHO1, CCNJL, ACAD10, ZNF865, HIRA, PRNP, BTG4, RETSAT, RAB38, SPECC1L, ZNF599, CUL1, PPA1, ARMH1, EIF3A, CHGB, SPOCK2, WRAP73, PSMB8, ZNF100, UTP14A,
EIF3M, MYT1, LIN28A, NUP62CL, FBXW7, USP48, LAMP1, TRNAU1AP, PEX10, ADGRE2, FNDC3A, KHDRBS3, RPL17-C18orf32, CYTH4, ARL5C, MAP2K7, CNIH4, GXYLT1, THSD7A, ERMAP, ZNF16, INAVA, CCDC93, LTO1, UFSP1,
ATP5MG, DACH1, RASIP1, SESN3, ADGB, UNC13D, CLHC1, HCRTR1, MNDA, SLC16A3, PFKFB4, GLCE, HPCAL1, HEBP1, TAC3, SLC39A3, MEF2B, ZNF862, SMAD6, THRA, RBM8A, FAM193A, HSF2BP, DAB1, USHBP1,
ZRSR2, PLPP3, GNB4, HLCS, DYM, ISX, TEAD3, KIF20B, ZNF622, ABTB1, NPTX2, ACACB, CLPTM1L, PRTN3, AFAP1, TFE3, GSG1, MTMR1, CYB5B, DEXI, KMT2D, DRAXIN, ATP1A1, SCYL2, EXOC4,
PGBD1, SPTB, STX16-NPEPL1, TIMM10B, ZNF222, COG7, IL12B, ABCB10, SIRT7, TPRN, LRRIQ1, POLR3C, HAUS4, FBXO3, PDE8B, MT1E, YDJC, CLK1, ADPRS, TRIM40, PCNX3, GARNL3, ATP5MJ, DIXDC1, HMGB2,
PDE9A, C2orf15, TM2D3, CFAP206, PRUNE2, SPINK4, WDR5, CDH1, SLF2, IRX2, CDK6, ZNF182, TMEM114, TMEM107, CENPL, TTLL5, KLK15, CDIP1, PFKFB3, PAX5, MUC4, CSTF3, RAPH1, MEIS1, ELOVL2,
IGHV6-1, VANGL2, METTL23, AHCY, SGTA, FOXK2, CMYA5, SPI1, HSPA12B, FBL, BCL7A, TANK, ELOB, RMND1, SMARCC1, C20orf96, ATXN7L3B, PTGR3, STARD5, SMG5, AOC3, DOCK4, INA, MAPK8IP3, MRS2,
METRNL, SPECC1, CTSB, RPL24, RFFL, TMEM132A, TTC38, ABT1, SEMA3C, DDX51, ARHGAP11B, DTNBP1, SAMTOR, SLC9A9, CLEC17A, NLRX1, RYR2, ECEL1, ATP2B4, MAGEB18, GFM1, GADD45G, RAB30, EIF1, PHAX,
FAM111A, PSPC1, LRTOMT, ICAM5, PHF12, PNISR, CRYBB1, RMI1, ABCC4, TTC5, KIF16B, PINX1, CSRNP2, BPNT1, LAPTM4B, CZIB, ZCCHC4, MT-ND5, WDR83, NCBP2L, TMED8, TPMT, LSM3, SLC35G2, UGCG,
ITGA6, RRP9, FBXL5, RABL2B, MOB3A, MIA-RAB4B, MGP, CCDC88C, OFD1, RTN4, TMEM175, SEC22C, CDC45, SDHAF1, RTN4IP1, WDR54, CCDC69, RHOH, NLRC3, ZNF607, ZFAND5, BRPF3, KCNJ11, FAM177A1, RAB17,
ZNF76, PDE1B, TEKT2, GMPPA, CCL22, DNAJC14, RBL2, PEX7, SEC24C, DCPS, HCCS, SLC36A1, MAMDC4, DDX19B, TRBV13, MOCS3, DUSP15, EML6, LRP11, BTBD19, ZNRF1, TTC31, ATP6V0D1, CCDC149, ATAD5,
RBBP5, STARD3, TENT4A, MAPKAPK2, HSD17B8, SRP68, IDI1, SGCB, MSANTD1, BPIFB4, PSMD13, SLC30A7, C12orf43, GPHRB, RREB1, LRRC37B, VPS37A, TAF5L, PRICKLE3, CCDC185, LARS1, NEURL1, DHRS13, GP5, SLC16A10,
SLC35H1, NAAA, NPM3, RBPMS2, PSMC5, EXOG, SFTPD, MED12, ADAR, NUP58, FZR1, M1AP, LRRC8C, PTGDS, MAML1, DNAAF2, PIGZ, CYS1, NPHP4, CARHSP1, MMAB, ARHGAP44, PLEKHF2, LACTB2, RRBP1,
BDP1, TOR1AIP2, LCP2, LTC4S, EBF1, CPSF4L, ARL2-SNX15, CCDC30, CAB39L, NR3C2, SMAGP, NOL6, NR2C1, ADGRE5, FKBP10, SNX11, ID3, RUBCN, SAR1A, PACRGL, MUC19, ROCK2, TRIM68, BRCA2, PTRH1,
MASP2, MAD2L1BP, DNAL1, PEX5L, NCOA7, TXNDC9, ARL6IP4, PHF5A, TATDN2, LRRC58, GALR2, TSC22D2, UVRAG, SLC38A8, RAB12, C6orf58, DNASE1L1, MKKS, RCOR2, PEX2, ST7L, SEC22B, EMG1, ZHX1, NECTIN2,
BAD, ZDHHC17, NCS1, NEDD4L, PCGF5, ANKRD26, FGD6, PKD1L3, CD300A, SCGB2B2, ALG1L2, MYO19, TMEM242, MGAT4B, RUFY4, LSM4, ARFGAP2, CLDN6, TAMALIN, IKBIP, ADAMTS7, HDIP1, ATP6V1B2, TNF, STXBP5L,
SLC2A11, IGFBP4, PRELP, TCEA1, PCNX1, IFNAR2, GPI, KRIT1, SPAG1, MCTP2, PIK3C3, INHBE, CD37, GNAI3, MYH7B, HACD3, CHDH, RGSL1, RTN3, HERC2, LRP6, EIF2S1, NT5C2, ZNF558, DOK4,
SREK1IP1, ZNF620, GPHRA, TNFAIP3, ABL1, ACSS2, VIPR1, ANP32E, CLCN2, KLHL42, TMEM63A, AFG3L2, GPATCH4, ADAMTSL2, NEO1, HMGN1, COL5A1, EBP, ST6GALNAC1, PSAP, WDR75, MED30, DLGAP4, MCMBP, EPHA1,
MRPL47, MAT2A, CPM, ING5, RIC8A, TMTC1, IRX1, CRLF1, H2AC20, LGMN, SC5D, RBP4, BTN3A3, ERCC1, TMEM130, PFKFB1, ONECUT2, COQ10A, BROX, HR, ZNF786, RPLP0, FEZ1, XRCC5, AMIGO3,
ARNT, SNTG2, TMEM176A, ZMIZ2, CPNE2, IL18R1, SERPINH1, C11orf71, RHPN1, DUSP22, ZNF525, EDA, NUDT21, PRELID3A, ZNF181, C1QL4, DUSP16, PKMYT1, F11, NQO2, SLC6A6, PSMA2, HENMT1, OTUD1, TUBB3,
ODAD3, MIGA2, RAB15, ZNF583, DLEC1, H1-1, ARFRP1, LIPC, PGAM2, LEKR1, COX14, MTDH, TTF1, RBFA, ECI2, CIC, KAT6B, DGKI, ARL3, FAT1, FAM53C, IRF2BP1, TPST1, MIB1, RAB3GAP2,
GRK2, AQP3, TTF2, ARHGEF26, CSTB, TMEM18, RAB39A, FOCAD, CD46, ZBBX, RIPOR2, CFAP184, MED9, FXR1, LYN, TBX21, CHM, ZNF578, CORIN, SLC16A7, NBPF12, SAXO5, ANTXRL, INSRR, AMOTL2,
NXPH3, LAMTOR1, NXPE1, GTF2H3, CECR2, HTR5A, LYPD6B, HEYL

Transcription factor: MYB (MYB proto-oncogene, transcription factor)
